Organism: Homo sapiens
Source: ChEA3 tissue library, muscle
Content: genes co-expressed with the factor in samples of this tissue

Co-expressed genes (300):
ODAPH, KRT16P3, SFN, KRT16P6, KRT16P2, KRT14, KRT17, KRT6A, PKP3, FBXL12, MROH6, KRT16, NPW, KRT16P5, ACD, SPINK6, PCSK4, MOSPD3, UBE2I, TAF6, KRT6C, ZBED2, KRT6B, RBM42, MLF2,
TMEM259, KLHL17, BLOC1S4, CLDN4, TUBG2, ARHGEF19, C1QTNF12, SPATC1L, PROK1, CSNK1G2, C8orf82, POLR2E, NSMF, SSBP4, CHMP1A, GMEB2, RING1, TMEM238, GRINA, RAB11B, SLC35A2, PTK7, FKBP8, RAVER1, ZNF580,
SF3A2, KRT16P4, MED29, ZNF837, IER2, ATG4B, MTCH1, KRT16P1, SLC75A1, TSEN34, SNAPC2, RALY, UBE2J2, WIZ, KDF1, CCDC184, WDR45B, BSG, TMEM240, ZNF408, KRT84, SIRT6, HMG20B, GNB2, RBBP8NL,
DPP7, PAXX, CREB3L1, RP4-668E10.3, SLC10A3, ABHD8, PRRX2, RCE1, SF3B4, C1orf159, ARF5, OTUD5, RNF225, ABHD17A, LYPD3, PTHLH, SHKBP1, GLI4, NSMCE3, MAPK7, NDOR1, FBXL6, NME3, MED16, MRGBP,
TARBP2, ZNF775, DLX5, RELA, GPAA1, BTBD2, SSH3, ADAT3, BORCS8-MEF2B, ZDHHC8, STRA6, LRRC42, TMEM54, RTL8C, YIPF3, ZNF513, SPINT1, WDR18, LRRC75B, CDIPT, CXXC1, NKD2, PGAP6, CSNK1D, RHOT2,
LEMD2, SUPT5H, GJB2, LRRC14, TMEM222, EMC8, C8orf58, SMPD4, TMEM198, VAV2, COPE, EGR2, FNDC11, VMA22, RNF26, REEP4, TRABD, AQP1, JUND, SLC35H1, GAS2L1, IRF2BPL, SCAND1, ZNF384, OR7E91P,
MED15, RPUSD1, AKAP17A, PITX1, KDELR1, FZR1, TCEA2, FAM174C, SOWAHB, GJB3, SERPINB5, MVB12A, ZFPL1, ZNF574, SORBS3, UNC119, SH2D2A, VPS37D, PTMS, HACL2, SAXO4, CPNE1, PRXL2B, RHBDD2, PUF60,
GJB5, SH3GL1, TRIR, ZBTB9, HOXB2, PIGQ, SLC25A39, FAHD2P1, WIPI2, PYGO2, LEMD1, SLITRK6, LMF2, TMEM115, INPP5E, CBX4, ZMIZ2, MZT2B, LOXL1, RUSF1, PHF13, SERTAD3, LYPLA2, STX10, TSC22D4,
MEN1, PPDPF, KXD1, MAP1S, C11orf68, SLC35B2, ZNF598, ZNF581, SEMA4B, DUSP2, EXOSC4, TCF3, ZNF444, AAR2, PHF1, CCS, GPR137, POLDIP3, SDF4, SYDE1, SAC3D1, RPS6KA4, ADCK5, STXBP6, OPRL1,
B3GALT6, LZTS2, SLC39A1, STRN4, RHBDF1, GPR108, FHIP2B, SPATA2L, DXO, CDK9, EPS8L2, ARHGDIA, LRFN3, NME4, AAMP, DVL2, U2AF2, OTUB1, CNOT3, RFNG, RAB34, CAPN1, TMPRSS11E, PRR22, GALK1,
FOXO3B, DNAL4, TP53I13, ZDHHC18, COASY, GNAI2, SAMD1, MST1P2, TRIP6, AC018755.16, ENKD1, KHSRP, TPRN, TRAF7, RHBDL1, PHLDA3, STK11IP, RBM15B, CFAP410, EIF4H, STX5, DNLZ, ALG3, INTS15, TRAPPC1,
CCDC85B, ENTR1, SMARCB1, RAC1, PHETA1, TRMT61A, LRFN4, DPM2, EFEMP2, IKBKG, NELFB, DUOXA1, RTL8A, TEX14BP, CENPT, PIK3R2, OGFR, NELFE, PPP6R1, CCDC137, FBXL15, NRSN2, MINK1, B3GAT3, KLF16

Transcription factor: SOX15 (SRY-box transcription factor 15)
